# cardiac muscle hypertrophy in response to stress

Organism: Sus scrofa
Source: Gene Ontology annotations
Aspect: biological process
Evidence codes: IEA electronic annotation

The physiological enlargement or overgrowth of all or part of the heart muscle due to an increase in size (not length) of individual cardiac muscle fibers, without cell division, as a result of a disturbance in organismal or cellular homeostasis.

Genes annotated directly (1):
- KLF15 (KLF transcription factor 15): involved in, IEA

Identifier: GO:0014898
Parent terms: is a muscle hypertrophy in response to stress; is a cardiac muscle hypertrophy; is a cardiac muscle adaptation
